Set: PMC10520679__F1
Species: Homo sapiens
Database: Harmonizome dataset PFOCR Pathway Figure Associations 2024
Description: Exosomal non-coding RNAs: Blueprint in colorectal cancer metastasis and therapeutic targets (Pathway Figure Optical Character Recognition, )
Study: PMC10520679
Link: https://pfocr.wikipathways.org/figures/PMC10520679__F1.html
Set type: pathway
Association: protein-pathway associations extracted from figures in published literature
Measurement: association by literature curation

Genes (10):
SRC PLD2 RAB31 BMAL1 ARF6 RAB13 EGFR RAB27A RAB27B RAB35
